Organism: Homo sapiens
Source: Enrichr library Rummagene signatures
Set type: gene sets mined from supplementary tables of open-access papers
Resource: https://rummagene.com/

Labelled down (452):
AADAC, ABCA1, ABCC2, ABCG2, ABHD14B, ABHD4, ABI2, ABTB3, ACACA, ACKR3, ACOT13, ADAM23, ADAMTS1, ADGRG1, ADRB2, AFG1L, AGTR1, AHCYL1, AHI1, AKR1C1, AKR1C2, AKR1C3, AKR1C4, ALDH3A1, ALDH3B1,
ALDH6A1, ALDOC, ALPK1, ALX1, AMBP, AMY1A, AMY1B, AMY1C, AMY2A, AMY2B, ANKH, ANKRD10, ANKRD29, ANXA10, AOX1, AR, ARHGAP11A, ARHGDIB, ARHGEF26, ARHGEF6, ASF1A, ASPH, ATG4A, ATP2B1, ATP5MC1,
AZIN2, BCCIP, BCL6, BDNF, BHLHE41, BLMH, BMAL2, BMP6, BNC2, C1R, C1S, CABYR, CAPN5, CASP1, CASP4, CASP5, CASP8, CATSPER1, CAVIN2, CCBE1, CCDC22, CCDC28A, CCDC34, CCDC80, CCL26,
CCNYL1, CCNYL2, CCNYL3, CD55, CD68, CDC14B, CDC14C, CDK5RAP2, CDT1, CENPN, CENPP, CENPS, CENPS-CORT, CEP20, CEP290, CFH, CHD2, CHST1, CIAO1, CKAP2, CLDN11, CLDND2, CLU, CNKSR3, COL12A1,
COL6A1, COPS7A, COQ8A, CPD, CRACDL, CREB3L2, CREG1, CRISPLD2, CRLF2, CTSB, CTSC, CTSD, CTSL, CTSV, CXXC5, CYP1B1, CYP4F11, CYP4F12, CYP4F2, CYP4F3, DAW1, DCUN1D4, DDIT4, DDX19B, DEPTOR,
DHRS11, DHX8, DIPK1A, DMAC1, DMXL1, DNAJB4, DNAJC12, DOCK11, DPYSL4, DSEL, DSTYK, DTX4, DUSP3, DUSP5, EBF1, EEF2, EEIG2, EFEMP1, EFHD2, EFNB2, EID3, ELAPOR1, ELOVL6, EMP1, EPHX2,
EXOC4, EYA4, EZH1, F2RL2, F8, FAM13A, FAM162A, FAM187A, FAM216A, FAM229B, FAM234B, FAM24A, FAM24B, FAR2, FBN1, FBXL20, FBXO32, FHL1, FMNL1, FN1, FOXN3, FOXO1, FRAT1, FTH1, FTL,
FUBP1, FZD7, G0S2, GABRA5, GABRB3, GABRE, GBE1, GCAT, GCLC, GCLM, GFPT2, GIT2, GLA, GLUD1, GLUD2, GPAT3, GPR160, GPRC5A, GREB1, GSR, GTF3C3, GUCY1B1, H1-2, H2BC13, HAND2,
HHIPL2, HIF1A, HK2, HMCN1, HMGA1, HMOX1, HOXB3, HPSE, HSPB8, HSPD1, HSPE1, ID2, IL23A, IL6, IMMP2L, INSIG1, INSR, INTS10, IRS2, ITGA4, ITGB3, ITPR2, JAK2, JMY, KCNK1,
KDM3A, KIF5C, KITLG, KLF9, KRT15, KRT8, KRT81, KYNU, L1CAM, LACTB, LAMA3, LAMB3, LAYN, LCA5, LIFR, LIMCH1, LIN7B, LIPT1, LOXL1, LPCAT2, LRP12, LRP4, LRP8, LUC7L3, LXN,
LYRM1, LYRM9, LZTFL1, MAOA, MAP2, MAP3K14, MARK1, MBNL1, MED30, MEGF6, METTL27, MILR1, MIX23, MLF1, MMD, MMP2, MPC1, MPI, MRPL10, MRPL45, MRPS33, MTHFD2L, MXI1, NAMPT, NAP1L5,
NATD1, NBR1, NDRG1, NDUFAB1, NEIL3, NEK6, NETO2, NFASC, NFE2L2, NIBAN1, NID2, NIP7, NLE1, NOAZFP, NOB1, NOTCH3, NPC1, NQO1, NQO2, NR0B1, NRCAM, NRP2, NUB1, OLFM1, OMA1,
OSBPL2, OSGIN1, OSMR, PAG1, PAPPA, PCOLCE2, PCYOX1L, PDE5A, PDK1, PDPR, PDZK1IP1, PELI2, PGD, PHEX, PHF3, PIGP, PINK1, PIR, PLA2G4A, PLEKHG4, PLK2, PLSCR1, PLSCR4, PNPLA3, POPDC3,
PPIF, PPP1R3C, PRADC1, PREX1, PRKCH, PRR16, PSCA, PSMB9, PSMG4, PSTK, PTCH1, PTGER2, PTGES, PTGFR, PTGR1, PTPRJ, PTPRN2, QTMAN, RAD52, RARB, RASL11A, RBL2, RDM1, REPS2, RGMB,
RHEB, RHOD, RIMKLA, RMI2, RND3, ROBO1, RPS6KA5, RSKR, RUMY1, RUMY2, RUMY3, RUMY4, RUNX3, S100A3, S100A4, SAMD5, SCP2, SCPEP1, SEL1L3, SELENOM, SEMA3E, SH3BGR, SH3GL3, SH3RF3, SH3YL1,
SHISA9, SIPA1L2, SIX1, SLC12A8, SLC27A5, SLC2A12, SLC39A8, SLC3A2, SLC48A1, SLC6A15, SLC8A1, SLCO2B1, SLFN5, SNTB1, SNTB2, SORCS2, SOX7, SPAG4, SPATS2L, SPP1, SQSTM1, SRC, SRGN, ST6GALNAC3, STXBP6,
STYK1, SYNDIG1, TACR1, TAF1A, TBC1D4, TBC1D8, TBX3, TENT5A, TERF2, TESC, TFDP2, TFPI, TGM2, THBS1, THNSL1, THRB, TKT, TMEFF2, TMEM101, TMEM158, TMEM231, TMEM45A, TMOD1, TNFRSF1A, TNFRSF9,
TNFSF13B, TOB1, TOP2A, TOX2, TPK1, TPPP3, TRMT1L, TSPAN7, TTLL1, TUSC3, TXNRD1, UAP1, UBN2, UFL1, UTP4, UTP6, VEGFC, VLDLR, VPS4A, VWA5A, WNT5B, ZEB2, ZFAND5, ZMYND8, ZNF22,
ZNF830, ZNHIT3

Gene set: PMC5642521-oncotarget-08-69847-s004.xls-Sheet1-List Of Down Regulated Genes In NRF2 KD A549 Cells FC 1 5
Study: PMC5642521
